# FOXI3 (forkhead box I3)

Organism: Homo sapiens
Source: ChEA3 tissue library, innate immunity
Content: genes co-expressed with the factor in samples of this tissue

Co-expressed genes (300):
RPL18AP15 SLC7A13 DYNC1I1 IGHJ4 ZNF599 PAX5 CHMP1B2P TERB2 RP11-34P1.1 RPS6P20 RP11-551L14.4 AC009961.5 PNLIPP1 DCDC1 SYNE4 GALNTL5 CCDC198 ACSM3 SULT1E1 RP11-680E19.1 PLA2G4D SEC14L3 CTCFL IGKJ3 NAPSA
SLC14A2 IGKJ4 WNT7B GLYATL1P2 CTD-2192J16.17 NRIP2 C8orf44 S1PR1 RPL9P3 ENPP7P8 ZNF136 EEF1DP1 MYPN OAZ3 CCDC38 ZDHHC23 ZSCAN12 IGKJ5 GALNT15 IGHM KATNAL2 RP11-177B4.1 SLC30A10 RP11-386I23.1 CCDC192
RTKN2 RFT1 DIPK2B C2CD4A RSPH10B2 ZNF626 SIPA1L3 DUX4L45 RP11-646I6.3 ZMYM1 C12orf42 PAEP NOX4 IGKJ2 ATP5MGL AC004980.9 RP11-492D6.3 TERB1 GVQW1 SLC30A2 RSPH10B PABPC1L2A IGHV3-20 RPL39P36 PCNAP3
RP11-674I16.2 ZBTB24 RP11-201O14.1 ASB4 C1orf167 SETP10 RP13-1056D16.2 CTD-2611O12.6 FAM27D1 CTD-2350C19.5 RP11-10F11.3 CTC-352P4.1 AC093166.2 OR4C9P PABPC1P13 PABPC1P12 PABPC1P6 PABPC1P9 RP11-1217F2.22 UBTFL5 AC002310.10 CTD-3018O17.5 OR1E1 PABPC1P8 RP11-241F15.1
CEACAMP3 FDPSP8 AL355480.1 RP11-156G14.6 ACSM1 RP11-313J2.1 PSMD10P1 TRIM61 ADH1C RP11-395P16.1 FAM218A CRYBA1 BCO1 RP11-93I21.2 ZNF566 TLL2 DUX4L31 RP11-737O24.3 COA1 DSG1 AC233755.2 ERN2 ELK4 UBTFL1 IGKC
RP11-314N13.10 CFAP100 PLIN1 RPL23AP75 RP11-822E23.6 RP11-648O15.1 KASH5 HSPE1P27 MS4A10 LGI1 IGKV3-11 ARL9 RP3-393P12.1 MTND5P19 KB-1027C11.4 CFL1P5 RP11-161H23.8 BNIP3P28 CYP2B6 NRAP RBM11 XXBAC-B33L19.15 CYP27C1 ZNF33B RP3-499B10.3
LRRC37A11P PGBD1 PSMC1P5 RAD9B LLNLR-285B5.1 MARK2P4 C2orf15 HSD11B1L MTND5P9 AL049794.1 RPS2P45 RGSL1 CD160 CTD-2616J11.11 IGHEP2 XPA GLRA1 RP11-351I24.3 ICA1L TMEM210 SUGP1 CTD-2026D20.3 CTD-2207O23.12 NIPSNAP3B PROX2
BBIP1 LPAL2 ACTL11P IGKV3OR2-268 CCDC141 POU5F2 LY9 ARHGAP42P5 CNGA1 LMNTD1 HNF4A FRMPD3 ENPP6 TBC1D29P RP11-61D1.3 DMRT1 AP4M1 BTBD7P1 NIPAL3 ADAMTS6 RNF222 SYT12 MTRNR2L13 ANXA13 ERVMER34-1
COLEC11 AL132640.1 TEX35 ZNF587P1 PDE6A CCDC32 FYB2 ST6GAL1 C4BPA RPS3AP44 AC004381.8 RHOXF2 TENT5C CABP4 BARX2 LIPE RP11-159F24.2 CD79B ADGRD2 SNX31 CDAN1 RNPS1P1 RP11-333E13.4 DNAH10OS PATE2
RPSAP76 FGF22 GTF2H2C_2 EDRF1 CATSPER2P1 RP1 DDX6P2 IGKV3D-11 PCDHGA1 EGFL8 RIMKLA FGD3 RP11-15B24.5 AC026248.1 RPP40 TFAP2E ZYG11A FMO9P KIAA0825 KHDC1 DHODH LDHAL6A ATP1A4 MAGEA10 SHISAL2A
RGN AC016712.1 TTC21A ERCC5 LRRTM4 LECT2 RANBP17 HMGB1P39 AC063976.7 FAM86C1P RP11-371E8.4 LRRC74B TINAGL1 AL365202.1 RP11-226E21.4 ZNF408 IHO1 CEACAM5 ACBD4 ABCB1 RDH16 OFCC1 RP11-217O12.1 STIM1 CLDN10
GS1-124K5.2 AC011330.5 FBXO5 TMEM40 CIMIP5 MEIOC NOL8 FER1L5 AC007326.1 TPH1 IGHV3-43 OR7A17 WDR72 NAIF1 STX16-NPEPL1 EYS RP11-44M6.3 DCLRE1C LBX2 SMIM10 ALG1L1P CHP2 ZNF969P EZR C4BPB
